anterior dorsal histoblast nest abdominal 4
Drosophila melanogaster, FlyBase phenotype annotations (phenotypic class, or the anatomical structure affected)

Bilaterally-paired histoblast nest found in the epidermis of abdominal segment 4. This nest is found in an anterior dorsal position and contains approximately 15 cells.

Identifier: FBbt:00001800
Parent terms: is a anterior dorsal histoblast nest abdominal; part of larval abdominal segment 4

Genes whose perturbation gives this phenotype (1):
- Egfr (Epidermal growth factor receptor): Egfr<top-CA> PMID:28306127; Egfr<f7> PMID:28306127
